Set: Proteins with Altered Expression in Rheumatoid Arthritis
Species: Homo sapiens
Database: Enrichr library Elsevier Pathway Collection
Set type: genes taking part in a curated pathway
Resource: http://www.transgene.ru/disease-pathways/

Genes (22):
- CTNNB1 (catenin beta 1)
- CXCL12 (C-X-C motif chemokine ligand 12)
- CXCL8 (C-X-C motif chemokine ligand 8)
- FGF2 (fibroblast growth factor 2)
- FN1 (fibronectin 1)
- IFNG (interferon gamma)
- IL15 (interleukin 15)
- IL1B (interleukin 1 beta)
- IL2 (interleukin 2)
- IL5 (interleukin 5)
- IL6 (interleukin 6)
- INHBA (inhibin subunit beta A)
- ITGA1 (integrin subunit alpha 1)
- ITGAV (integrin subunit alpha V)
- MIF (macrophage migration inhibitory factor)
- STAT3 (signal transducer and activator of transcription 3)
- SUMO1 (small ubiquitin like modifier 1)
- TGFB1 (transforming growth factor beta 1)
- TLR2 (toll like receptor 2)
- TNF (tumor necrosis factor)
- TNFRSF1B (TNF receptor superfamily member 1B)
- TNFSF11 (TNF superfamily member 11)
